Organism: Schizosaccharomyces pombe
Source: PomBase single-locus phenotype annotations

Genes whose perturbation gives this phenotype (1):
- dfp1 (Hsk1-Dfp1 kinase complex regulatory subunit Dfp1): dfp1(276-335) (partial_amino_acid_deletion, Not assayed or wild type, Enzyme assay data) PMID:11402029; him1-motif-M-mut (amino_acid_mutation, Not assayed or wild type, Enzyme assay data) PMID:11402029; dfp1-motif-M (partial_amino_acid_deletion, Not assayed or wild type, Enzyme assay data) PMID:11402029; 8 more

Phenotype: decreased positive regulation of protein kinase activity
A regulation phenotype observed in the vegetative growth phase of the life cycle in which positive regulation of a protein kinase activity occurs to a lower extent than normal.
Identifier: FYPO:0004917
Synonyms: decreased positive regulation of protein kinase activity during vegetative growth; reduced positive regulation of protein kinase activity
Parent terms: is a abnormal regulation of catalytic activity
